# ATROPINE

Organism: Homo sapiens
Source: DSigDB
Evidence: approved drug, PubChem bioassay activity

Targets (10):
- ADRA1D (adrenoceptor alpha 1D): IC50 1.354 uM
- AR (androgen receptor): Potency 29.8493 uM
- CHRM1 (cholinergic receptor muscarinic 1): Ki 0.00025 uM; Ki 0.000575 uM; Ki 0.000922 uM; Ki 0.0012 uM
- CHRM2 (cholinergic receptor muscarinic 2): Ki 0.00144 uM; Ki 0.0015 uM; Ki 0.0019 uM; IC50 0.00374 uM
- CHRM3 (cholinergic receptor muscarinic 3): Ki 0.0005 uM; Ki 0.0009 uM; IC50 0.00207 uM; Ki 0.00218 uM
- CHRM4 (cholinergic receptor muscarinic 4): Ki 0.00034 uM; IC50 0.000744 uM; Ki 0.00139 uM; Ki 0.003 uM
- CHRM5 (cholinergic receptor muscarinic 5): Ki 0.00021 uM; Ki 0.00054 uM; IC50 0.000922 uM; Ki 0.001 uM
- HTR2C (5-hydroxytryptamine receptor 2C): IC50 1.012 uM
- RGS4 (regulator of G protein signaling 4)
- SLC22A1 (solute carrier family 22 member 1): IC50 12.2 uM
